GO term: cellular response to fibroblast growth factor stimulus
Species: Xenopus tropicalis
Database: Gene Ontology annotations
Description: Any process that results in a change in state or activity of a cell (in terms of movement, secretion, enzyme production, gene expression, etc.) as a result of an fibroblast growth factor stimulus.
Identifier: GO:0044344
Synonyms: cellular response to FGF stimulus
Parent terms: is a cellular response to growth factor stimulus; is a response to fibroblast growth factor
Child terms with annotated genes: fibroblast growth factor receptor signaling pathway (29)
Aspect: biological process
Evidence codes: IBA biological aspect of ancestor; ISS sequence or structural similarity

Genes annotated directly (3):
- dstyk (dual serine/threonine and tyrosine protein kinase): involved in, IBA
- ndnf (neuron-derived neurotrophic factor): acts upstream of or within, ISS
- zfp36l2 (ZFP36 ring finger protein-like 2): acts upstream of or within, ISS

Further genes annotated to more specific terms (29):
churc1 fgf1 fgf10 fgf16 fgf19 fgf2 fgf20 fgf22 fgf23 fgf23.2 fgf3 fgf4 fgf5 fgf6 fgf8 fgf9 fgfr1 fgfr2 fgfr3 fgfr4 flrt3 frs2 frs3 kl LOC105947943
LOC549936 pax3 pax7 shcbp1
